MRTFA (Homo sapiens): relations recorded in MSigDB transcription factor motif sets

MRTFA has its expression controlled by AHR; HAND1; NF1; PAX4; PAX5; RUNX1; TCF3; VDR; ZEB1.